Organism: Mus musculus
Source: Alliance of Genome Resources disease annotations
Evidence codes: IEA electronic annotation

Associated genes (3):
- Kdr (kinase insert domain protein receptor): implicated via orthology, IEA based on KDR (Hsa)
- Pik3ca (phosphatidylinositol-4,5-bisphosphate 3-kinase catalytic subunit alpha): implicated via orthology, IEA based on PIK3CA (Hsa)
- Ptprb (protein tyrosine phosphatase receptor type B): implicated via orthology, IEA based on PTPRB (Hsa)

Disease: breast angiosarcoma
An angiosarcoma and sarcoma of breast and vascular neoplasm of breast that is located in the cells that line the blood vessels within the breast or underarm area.
Identifier: DOID:4511
Synonyms: angiosarcoma of the breast; hemangiosarcoma of the breast
Parent terms: is a angiosarcoma; is a breast sarcoma
